Organism: Caenorhabditis elegans
Source: Gene Ontology annotations
Aspect: cellular component
Evidence codes: EXP inferred from experiment; IBA biological aspect of ancestor; IDA direct assay; IEA electronic annotation; ISS sequence or structural similarity

Genes annotated directly (14):
- bec-1 (Beclin homolog): located in, EXP PMID:21183797; IEA
- chup-1 (Cholesterol uptake protein 1): located in, IDA PMID:22479487
- cpl-1 (Cathepsin L-like): located in, EXP PMID:22768338; IEA
- cup-2 (Derlin-1): located in, IDA PMID:19509052
- ego-2 (BRO1 domain-containing protein): is active in, IBA | located in, IEA; ISS PMID:17603118; ISS PMID:24785082
- F26G1.1 (VPS35 endosomal protein sorting factor-like): is active in, IBA | located in, IEA
- glo-2 (Biogenesis of lysosome-related organelles complex 1 subunit 6;Biogenesis of lysosome-related organelles complex 1 subunit 7): located in, IDA PMID:22916203; IEA
- rab-10 (Ras-related protein Rab-10): located in, IDA PMID:23100538
- rab-11.1 (Ras-related protein rab-11.1): located in, EXP PMID:19158384; IEA
- rab-5 (small monomeric GTPase): located in, IDA PMID:15895077
- snx-3 (Sorting nexin-3): located in, IDA PMID:21076391
- stam-1 (Signal transducing adapter molecule 1): located in, IDA PMID:17581863; IEA
- usp-46 (Ubiquitin carboxyl-terminal hydrolase 46): located in, IDA PMID:21273419
- vps-11 (Vacuolar protein sorting-associated protein 11 homolog): is active in, IBA | located in, IEA

Genes annotated directly: is active in, IBA (27):
alfa-1, alx-1, C56A3.8, epn-1, pad-1, rab-3, rab-33, rab-37, rab-8, rabr-1, rsd-3, sdpn-1, T23G11.7, tat-5, tat-6, tmyb-1, vamp-8, vps-16, vps-18, vps-26, vps-29, vps-34, vps-4, wshc-4, wshc-5,
Y34B4A.2, ZC8.6

Genes annotated directly: located in, IEA (8):
- rab-35 (Ras-related protein Rab-35)
- snx-1 (PX domain-containing protein)
- sym-4 (WD repeat-containing protein 44)
- tag-340 (START domain-containing protein)
- tsg-101 (Tumor susceptibility gene 101 protein)
- vps-28 (Vacuolar protein sorting-associated protein 28 homolog)
- vps-36 (Vacuolar protein-sorting-associated protein 36)
- Y71F9AL.10 (E3 ubiquitin-protein ligase ZNRF1)

Further genes annotated to more specific terms (158):
rab-7, vps-53, eea-1, Y50D4A.4, tbc-12, Y37D8A.8, F54G2.1, trpp-5, vps-41, lmp-1, C50B6.9, rap-2, nhx-5, F01D5.7, rab-11.2, hmt-1, apt-9, ril-2, trpp-9, snx-14, scm-1, ehbp-1, ppk-3, did-2, smf-1,
ncr-1, tsp-12, spe-48, mom-5, vps-13A, apd-3, sand-1, snap-29, Y37D8A.26, rme-1, aka-1, B0348.2, aho-3, sorf-2, Y40H7A.11, usp-50, cln-3.1, F53H1.3, C08E8.1, spe-39, sorf-1, vps-22, egg-1, B0348.1, Y37D8A.6,
vps-39, gna-2, F36G3.3, T10F2.5, tbc-8, C18F10.7, Y41C4A.11, chat-1, rfip-2, smf-3, marc-4, ocrl-1, Y71G12A.4, arf-6, marc-5, kcmf-1, vps-33.2, rbg-3, maa-1, apl-1, F13H10.3, smf-2, vps-8, hgrs-1, mig-14,
tat-1, snx-27, rfip-1, vps-2, amph-1, Y87G2A.18, chmp-7, cnt-1, C56E6.2, marc-3, CD4.11, ccz-1, vha-5, cdc-42, vps-13D, mvb-12, sac-2, hrg-1, obr-4, mon-2, ilys-3, vps-25, sedl-1, pipp-4P, sid-5,
T19A6.1, snx-13, vps-24, glr-1, aex-6, bus-6, lst-2, strl-1, cup-14, C01A2.4, cln-3.2, adm-2, vps-15, vps-51, rme-6, vha-16, F16F9.1, wdfy-2, rab-21, snx-17, vps-50, tbc-2, vps-33.1, toca-2, toca-1,
trpp-10, rme-8, gop-1, C30B5.2, vps-37, snx-6, egg-2, R12C12.5, Y87G2A.19, plr-1, vps-20, F33E11.3, Y41E3.18, vacl-14, lmp-2, vps-60, trpp-1, F01D5.8, emc-5, rme-2, tbc-16, rab-14, Y43F8C.11, ZK632.12, Y22D7AL.15,
pkhm-2, F41H10.4, vps-32.1, ddl-2, tsp-14, Y74C10AL.2, crp-1, vps-35

GO term: endosome
A vacuole to which materials ingested by endocytosis are delivered.
Identifier: GO:0005768
Parent terms: is a cytoplasmic vesicle; part of endomembrane system
Child terms with annotated genes: early endosome (60); late endosome (79); endosome membrane (114); endosome lumen (3); CORVET complex (6); endolysosome (1); ESCRT complex (20); recycling endosome (39); presynaptic endosome (1); postsynaptic endosome (1); TRAPPII protein complex (6)
